Organism: Caenorhabditis elegans
Source: WormBase development annotations

Genes expressed at this stage: WBPaper00040986 (110):
- nhr-69 (Nuclear hormone receptor family member nhr-69)
- elt-1 (GATA-type domain-containing protein;Transcription factor elt-1)
- tbx-35 (T-box transcription factor tbx-35)
- hmg-1.2 (High mobility group protein 1.2)
- nhr-171 (Nuclear receptor domain-containing protein)
- sdz-28 (BTB domain-containing protein)
- pal-1 (Homeobox protein pal-1)
- cep-1 (Transcription factor cep-1)
- eor-1 (C2H2-type domain-containing protein;Zinc finger protein)
- dpy-31 (Zinc metalloproteinase dpy-31)
- ceh-21 (Homeobox protein ceh-21)
- nhr-25 (Nuclear hormone receptor family member nhr-25)
- C50F7.5 (Basic proline-rich protein)
- nob-1 (Homeobox protein nob-1)
- tbx-11 (Putative T-box protein 11)
- nhr-67 (Nuclear hormone receptor family member nhr-67)
- sdz-38 (C2H2-type domain-containing protein)
- unc-130 (Forkhead box protein unc-130)
- nhr-49 (NR LBD domain-containing protein;Nuclear hormone receptor family member nhr-49)
- C25D7.10 (TPT domain-containing protein)
- hlh-3 (Helix-loop-helix protein 3)
- dmd-4 (Doublesex- and mab-3-related transcription factor dmd-4)
- mir-61 (ncRNA)
- ceh-41 (Homeobox domain-containing protein)
- pes-1 (Forkhead box protein pes-1)
- sup-37 (C2H2-type domain-containing protein)
- sma-9 (Transcription factor sma-9)
- nhr-79 (Nuclear hormone receptor family member nhr-79;Nuclear receptor domain-containing protein)
- egl-5 (Homeobox protein egl-5)
- pbrm-1 (Bromo domain-containing protein;HMG box domain-containing protein)
- ref-2 (Zinc finger transcription factor ref-2)
- ges-1 (Gut esterase 1)
- lin-26 (Transcription factor lin-26)
- tbx-8 (T-box transcription factor tbx-8)
- mep-1 (MOG interacting and ectopic P-granules protein 1)
- his-72 (Histone H3.3 type 2)
- myrf-2 (Myelin regulatory factor homolog 2, N-terminal)
- ceh-36 (Homeobox protein ceh-36)
- B0310.2 (C2H2-type domain-containing protein;Putative zinc finger protein B0310.2)
- pros-1 (Homeobox protein prospero homolog 1)
- R144.3 (C2H2-type domain-containing protein)
- nhr-68 (NR LBD domain-containing protein;Nuclear hormone receptor family member nhr-68)
- fkh-4 (Forkhead box protein fkh-4)
- lin-39 (Homeobox protein lin-39)
- ceh-6 (Homeobox protein ceh-6)
- mel-28 (Protein mel-28)
- zip-9 (BZIP domain-containing protein)
- alr-1 (Homeobox ARX homolog alr-1)
- die-1 (C2H2-type domain-containing protein)
- hlh-1 (Myoblast determination protein 1 homolog)
- mnm-2 (Zinc finger protein mnm-2)
- lgmn-1 (legumain)
- ceh-27 (Homeobox domain-containing protein)
- cdc-5L (Cell division cycle 5-like protein)
- elt-2 (Transcription factor elt-2)
- lin-11 (Protein lin-11)
- madf-10 (MADF domain-containing protein)
- eef-1A.1 (Elongation factor 1-alpha)
- dpl-1 (Transcription factor dpl-1)
- nhr-57 (Nuclear hormone receptor family member nhr-57)
- dhhc-10 (Palmitoyltransferase)
- tbx-9 (T-box transcription factor tbx-9)
- elt-6 (Transcription factor elt-6)
- rad-54.L2 (Helicase ARIP4;Helicase ATP-binding domain-containing protein)
- isw-1 (Chromatin-remodeling complex ATPase chain isw-1)
- T22C8.3 (C2H2-type domain-containing protein)
- cnd-1 (Neurogenic differentiation factor 1)
- lin-13 (Zinc finger protein lin-13)
- hnd-1 (Hand transcription factor 1)
- dsl-1 (Delta-like protein dsl-1)
- tlp-1 (Zinc finger protein tlp-1)
- glp-1 (glp-1/Notch intracellular domain)
- lin-1 (ETS domain-containing protein)
- nfyb-1 (Nuclear transcription factor Y subunit nfyb-1)
- tbx-38 (T-box protein 38)
- cwn-1 (Protein Wnt-1)
- lsy-27 (Zinc finger protein lsy-27)
- pgp-3 (Multidrug resistance protein pgp-3)
- swsn-7 (ARID domain-containing protein;SWI/SNF chromatin remodeling complex subunit swsn-7)
- lir-2 (C2H2-type domain-containing protein)
- mab-5 (Homeobox protein mab-5)
- ceh-32 (Homeobox protein ceh-32)
- nhr-23 (Nuclear hormone receptor family member nhr-23)
- mir-57 (ncRNA)
- hlh-26 (Helix-loop-helix protein 26)
- egl-27 (Egg-laying defective protein 27;GATA-type domain-containing protein)
- ttx-3 (LIM/homeobox protein ttx-3)
- pha-4 (Defective pharyngeal development protein 4)
- ref-1 (Regulator of fusion ref-1)
- pgp-2 (ABC-type xenobiotic transporter)
- pax-3 (Paired box protein 3 homolog)
- irx-1 (Putative iroquois-class homeodomain protein irx-1)
- attf-4 (AT hook-containing protein attf-4)
- tbx-37 (T-box protein 37)
- rbm-26 (C3H1-type domain-containing protein;RRM domain-containing protein)
- gadr-1 (pseudo)
- hlh-16 (BHLH domain-containing protein)
- attf-2 (AT hook Transcription Factor family)
- saeg-2 (Suppressor of activated egl-4 protein 2)
- vab-7 (Homeobox protein vab-7)
- F21D5.9 (C2H2-type domain-containing protein)
- F16B12.6 (DUF7747 domain-containing protein)
- zip-8 (bZIP transcription factor 8)
- moe-3 (CCCH-type zinc finger protein moe-3)
- mml-1 (BHLH domain-containing protein;Protein WBSCR14 homolog)
- nhr-2 (Nuclear hormone receptor family member nhr-2)
- ceh-43 (Homeobox domain-containing protein;Homeobox protein ceh-43)
- lin-32 (Protein lin-32)
- tps-2 (Alpha,alpha-trehalose-phosphate synthase;Trehalose-6-phosphate phosphatase C-terminal domain-containing protein)
- ceh-16 (Homeobox protein engrailed-like ceh-16)

Life stage: 224 min post first-cleavage Ce
The time period encompassing the 224th minute post first cleavage at 20 Centigrade with respect to Sulston's lineage tree.
Identifier: WBls:0000335
Parent terms: is a occurrent; is a C. elegans life stage occurring during gastrulation; part of gastrulating embryo Ce
